microRNA set: positive regulation of cell-matrix adhesion (GO:0001954)
Species: Mus musculus
Database: miEAA, GO Annotations mature

microRNAs (1):
mmu-miR-126a-3p
